Gene set: Increased Circulating Alkaline Phosphatase Level (MP:0002968)
Species: Mus musculus
Database: Enrichr library KOMP2 Mouse Phenotypes 2022
Set type: genes associated with a phenotype
Resource: https://www.mousephenotype.org/

Genes (391):
Aak1, Abcb11, Abcb4, Abcd3, Abcg8, Acbd5, Adcy6, Adora2b, Adprs, Afap1l2, Aff3, Agap1, Agl, Agpat1, Ahcyl1, Ajuba, Akap9, Akt2, Aldh1a3, Alkbh8, Anapc1, Ankib1, Antxr2, Aopep, Ap2a2,
Ap3s1, Ap4e1, Ap4m1, Apoc4, Apoe, Aqp1, Aqp3, Arhgef2, Arhgef4, Arr3, Arrb2, Arrdc5, Arvcf, Asb7, Asf1a, Aspa, Atg4b, Atp11c, Atp6v1b2, Atp8b2, Baat, Bach2, Baz2a, Baz2b, Bbs5,
Bcan, Bcorl1, Bnip2, Bscl2, Bzw2, Hpca, Cacna2d1, Camsap3, Cant1, Ccdc117, Ccdc18, Ccdc50, Ccnd2, Ccnt1, Cdc37, Cdc42, Cdca8, Cdh11, Cdkn1b, Cdkn3, Cecr2, Cep43, Chd9, Chn1, Cibar1,
Cidea, Clcnka, Clcnkb, Cldn3, Clock, Clpp, Cnih2, Cog6, Col1a2, Col9a2, Cpe, Cpeb4, Creb3l1, Csnk2a2, Ctdsp1, Ctsa, Ctsk, Cyb561, Cyb5d1, Cyp17a1, Cyp27a1, Cyp27b1, Cyp7a1, Cystm1, Daam2,
Dbn1, Dcun1d3, Dennd5b, Denr, Depdc5, Dgkk, Dicer1, Dipk1a, Dap3, Dlx3, Dmd, Dnajb11, Dnajc19, Dpp9, Drc7, Dtx3l, Dtx4, Dym, Dynll1, Edc3, Eif4g2, Elk4, Ell2, Elmod1, Elovl6,
Enc1, Epc2, Epg5, Eps15l1, Eps8l2, Ewsr1, Fam120a, Fam163a, Fbf1, Fbn2, Fbxl3, Fcgbp, Fgf14, Fnbp1, Fndc9, Foxj3, Gad2, Galk2, Galnt18, Gas6, Gatad2b, Gbp7, Gbx1, Gde1, Gemin4,
Gimap6, Glrx3, Glyctk, Gnb4, Gnptg, Golga3, Golph3, Golt1a, Gpld1, Gria1, Gse1, Gsk3a, Gstm5, Hbs1l, Hcar1, Hdac10, Hdac4, Hdac7, Hdac8, Herc1, Hexb, Hgsnat, Hook3, Hsd17b1, Hsp90aa1,
Hspb6, Ilrun, Ipp, Irak2, Itsn1, Jmjd4, Katnal2, Kcne1, Elk3, Kcnma1, Kctd1, Khdrbs3, Kif13b, Kif3c, Klc3, Klhl3, Kmt2b, Kmt2d, Lama4, Larp6, Lclat1, Lepr, Leprotl1, Loxl4, Lrba, Lrp1,
Lrrc41, Lrrc8d, Lsm1, Lss, Lyplal1, Map3k7, Gck, Marco, Mast3, Mettl24, Mfsd1, Mgrn1, Miga1, Mmaa, Mmd, Mpg, Mpig6b, Mprip, Mrap2, Mta3, Mybbp1a, Mylip, Myo6, Mysm1, Naa10,
Nacc2, Naga, Ncald, Ncam2, Ncoa1, Nfix, Nfkb1, Nlk, Nmt2, Nop10, Npy5r, Nr0b1, Nr1h4, Nrn1l, Nsd3, Nxn, Ociad2, Ocstamp, Odaph, Pacs2, Pax4, Pcsk9, Pdcd6ip, Per2, Phc3,
Phex, Pip5k1c, Pitpnc1, Pkig, Pkp4, Pla2g2e, Plekhm2, Pls3, Pml, Postn, Ppia, Ppp2r3a, Ppp2r5c, Prkab1, Prkcz, Prmt1, Pstpip2, Ptges2, Ptp4a1, Ptpn23, Pttg1ip, Pus10, Pxk, Rab3gap1, Rab3gap2,
Rab3ip, Rab4b, Rab5c, Rac1, Rbms1, Rbmx, Rbpms, Rcn1, Retreg3, Rfxank, Ric1, Rit1, Rnf148, Rora, Rrad, Rspo1, Rwdd1, Rxfp2, Satb2, Scfd2, Scg5, Sec14l1, Sec31a, Sema4d, Septin6,
Sez6l, Sgms1, Sgsh, Sgta, Sh3pxd2a, Shroom2, Sik3, Ska2, Slc16a2, Slc20a2, Slc24a4, Slc25a4, Slc30a8, Slc39a5, Slc44a3, Slc51b, Slx1b, Smim8, Snx15, Sorbs2, Sox18, Spice1, Spin1, Spryd3, Stimate,
Stx16, Stx6, Stx8, Suv39h2, Syncrip, Tafa4, Tanc2, Taok2, Tbc1d16, Tbc1d22a, Me1, Tcf20, Tent4a, Tent5a, Tex261, Thra, Timm10b, Tlk1, Tmem106b, Tmem127, Tmem129, Tmem131, Tmem203, Tmem237, Tmem240,
Tnfaip1, Tnfrsf11b, Tnip1, Tnks, Top2a, Tox, Tpd52l1, Tppp, Tram2, Trappc10, Trip13, Trpc1, Trpm7, Tspoap1, Ttc28, Tuba1c, Ube2b, Ube3c, Ubqln4, Uchl1, Uckl1, Uhrf2, Usp12, Usp20, Usp30,
Usp47, Usp53, Usp6nl, Utp4, Vax1, Vps13c, Vsig4, Vti1a, Wac, Wdr37, Wdr45, Wdr47, Wsb2, Ydjc, Ypel3
